Organism: Homo sapiens
Source: DSigDB
Evidence: ChEMBL activity

Targets (3):
- KDM4A (lysine demethylase 4A): Potency 8912.5 nM
- BAZ2B (bromodomain adjacent to zinc finger domain 2B): Potency 44668.4 nM
- EHMT2 (euchromatic histone lysine methyltransferase 2): Potency 1122.0 nM

Compound: S-nitrosoglutathione
